OXSR1 (oxidative stress responsive kinase 1)
Homo sapiens, KEA3, STRING library

Content: functional partners from STRING

Associated proteins (411):
RPS6KB1, OXR1, TMEM167B, MAPK11, UBE2N, RPS6KC1, PAK4, RAC2, MAPK1, NEK6, PFKFB1, CHN2, NUDT15, PRNP, GSN, SULF1, OSER1, PPP1R15B, TXK, PRKACB, LRRIQ3, RET, SOD2, AHRR, JUN,
NOP53, IGFL1, PVALB, MAP3K8, CLCN2, CYTL1, MAPK10, PFKM, AURKC, FLNA, DOCK5, ACOX1, HSPA4, GOPC, CA7, CRIP1, SLC7A6, USP5, CDK4, SEC23B, PFKFB3, STK3, HSPA1B, SCYL2, CCND3,
SLMAP, MARS1, PHF12, POLB, EOMES, YY2, CDKL1, NOX5, FRYL, SLCO5A1, TPD52, ZNF33B, CEP112, WDFY3, EHHADH, TP53RK, RELL1, TXNRD2, CDK3, TBCB, TNFRSF1A, FAT2, HOXA2, NEK3, PXDNL,
CYGB, SLC12A7, TENM3, PRKACG, HSPA13, AOX1, HUNK, GPX7, ENY2, SCYL1, CDK1, CDK15, WARS1, FAM124A, NEK7, AURKA, IMPA1, GSDMD, SLFN5, NEK2, SLK, NFKBIB, CASP3, HMGXB3, CLCN1,
POP4, MAPK9, TNFRSF4, SLC27A6, CAMK4, GMEB2, SEPHS2, GNA12, RGS1, STK10, ERCC6L2, SYT2, ATP6V1B2, PAK1, KCNMA1, SCNN1A, SCX, ATP6V1A, UFSP2, RELT, TGM7, MAP2K6, PAK3, MOB1A, NEDD4L,
CORO1B, ACAA1, CALU, STK4, SLC12A4, MELK, CDC42, PYGB, CUL3, N4BP1, OARD1, STK38L, PRKX, TENM1, CAB39, SGK2, SCNN1B, IRAK4, NME5, HSPA1A, PRKAA1, GPX3, ITSN1, AKT2, BCAP29,
GPT2, KLHL2, PLCH2, CPT1A, WNK1, CDK7, PIM2, ACSF3, MAP3K19, CERT1, TMOD1, LTBR, MOS, CDC42EP3, PIM1, CLK2, GSTZ1, PNCK, STK40, PPCDC, WAS, CAMK1, RELL2, MYO1E, SHANK1,
MOB1B, ICMT, MYLK4, FRY, PFKFB4, RGS13, TEN1-CDK3, PIH1D1, SLC22A13, MAP2K2, WNK3, TRAF1, ACAD10, STK26, TSSK3, TSSK2, TMC5, DUSP23, STRN, HEY1, KLHL3, SIGLEC10, CSDE1, UMOD, MOB2,
LRSAM1, KIF1B, SDR42E1, SOD1, TNFRSF19, EFHD2, SEC23A, CSNK2A3, UBB, PSENEN, MAPKAPK3, AIFM1, CLCN5, SLC12A3, TJP1, ARHGEF7, PAK2, SNRNP27, MAP2K5, OTOF, CHRM3, ISOC1, GYS2, PDK4, PDIK1L,
RPL4, PIM3, ALOX12, MAP2K7, G6PC1, TRIB3, MRPL33, PRKAA2, CAMK1D, G6PC2, NETO2, CHEK2, NFKB1, IGF2BP3, DNAJB4, TNNI3K, WNK4, GSK3B, BTF3L4, MAP2K4, PSKH2, TNFAIP8, AKT3, GPX8, FPGT,
OTX1, MAPK13, SPTBN1, HSPA8, MBP, HCK, STK17B, SGK3, SLC12A2, PHKG2, TOB1, SPARC, PSMB1, ZNF33A, CSNK2A2, VCL, HSP90B1, PSAT1, GPX2, STK11, ZNF385B, CSNK2A1, SAMD12, CDK17, POLL,
SIGLEC5, VPS25, MAPKAPK2, SCNN1G, KCNJ1, SLC12A5, CAMK1G, CDK9, AGPAT2, STK24, GPX1, LHFPL5, YAP1, NUAK2, MAST1, PSKH1, RNASEH2C, PASK, AMZ2, NCF2, TRIM50, RNF181, XYLB, RGS18, MKNK2,
SEPHS1, GNA13, GIPR, GPT, LOC102724560, SLC36A1, WNK2, PLEKHG7, HSPH1, PHGDH, STK38, BCL7A, OSGIN1, GFI1, SLC24A2, DISC1, PARD3B, ERVFRD-1, UST, PFKP, THUMPD1, CDK16, SLC12A6, CRCP, CCND2,
MAD2L1, MAPK14, NPY1R, MPRIP, NIM1K, A1BG-AS1, CDK2, FNDC11, TSSK1B, NCAPG, AQP2, CAB39L, GYS1, CDK18, TLL1, PKMYT1, HSPB7, REN, MAPK12, RPS6KB2, CDKL4, PIK3C3, SRC, PAFAH1B3, ZGPAT,
MPV17, CSRNP1, TRIB2, ZFAND2A, NPY4R, NAE1, AKT1, SRXN1, TSPAN3, OSR1, MAP2K3, MKI67, TSSK4, NINJ1, STK25, CDK6, MAP2K1, SYT4, SYNRG, DAPK3, USP32, RUFY3, SCIN, HSPA4L, SLC12A1,
PAFAH1B2, IRAG2, LMTK1, CFTR, ASS1, UBA6, TRAF2, TRIM65, TSSK6, MAPK8, SLC22A14, STIP1, USP6, MAP4K2, SIGLEC11, SLC7A7, TRIB1, MYD88, CMTM8, SGK1, TRPM6, PDPK1, TMEM160, STK17A, HASPIN,
MAPK3, VGLL4, PHKG1, DLEC1, DAPK2, LAMA4, PRKACA, ACOT12, CDC5L, PYGM, ARCN1
